Gene set: Abnormal Intestine Morphology MP:0000477
Species: Mus musculus
Database: Enrichr library MGI Mammalian Phenotype Level 4 2024
Set type: genes associated with a phenotype
Resource: http://www.informatics.jax.org/

Genes (81):
- Gdnf (glial cell line derived neurotrophic factor)
- Plagl2 (pleiomorphic adenoma gene-like 2)
- Dchs1 (dachsous cadherin related 1)
- E2f4 (E2F transcription factor 4)
- Gucy1b1 (guanylate cyclase 1, soluble, beta 1)
- Smad3 (SMAD family member 3)
- Ripk1 (receptor (TNFRSF)-interacting serine-threonine kinase 1)
- Greb1l (growth regulation by estrogen in breast cancer-like)
- Slc9a3 (solute carrier family 9 (sodium/hydrogen exchanger), member 3)
- Ace2 (angiotensin converting enzyme 2)
- Bscl2 (BSCL2 lipid droplet biogenesis associated, seipin)
- C4a (complement C4A)
- Nherf1 (NHERF family PDZ scaffold protein 1)
- Smtn (smoothelin)
- Egfr (epidermal growth factor receptor)
- Grhl3 (grainyhead like transcription factor 3)
- Stk11 (serine/threonine kinase 11)
- Loxl1 (lysyl oxidase-like 1)
- Zic2 (zinc finger protein of the cerebellum 2)
- Stat1 (signal transducer and activator of transcription 1)
- Gfra1 (glial cell line derived neurotrophic factor family receptor alpha 1)
- Spry2 (sprouty RTK signaling antagonist 2)
- Slc4a4 (solute carrier family 4 (anion exchanger), member 4)
- Sgta (small glutamine-rich tetratricopeptide repeat (TPR)-containing, alpha)
- Lipa (lipase A, lysosomal acid type)
- Spib (Spi-B transcription factor (Spi-1/PU.1 related))
- Foxh1 (forkhead box H1)
- Tns2 (tensin 2)
- Gpa33 (glycoprotein A33 transmembrane)
- Snx27 (sorting nexin family member 27)
- Prkg1 (protein kinase, cGMP-dependent, type I)
- Lama5 (laminin, alpha 5)
- Col3a1 (collagen, type III, alpha 1)
- Invs (inversin)
- Hsd11b2 (hydroxysteroid 11-beta dehydrogenase 2)
- Pdx1 (pancreatic and duodenal homeobox 1)
- Runx1t1 (RUNX1 translocation partner 1)
- Myl9 (myosin, light polypeptide 9, regulatory)
- Epcam (epithelial cell adhesion molecule)
- Hes1 (hes family bHLH transcription factor 1)
- Flt4 (FMS-like tyrosine kinase 4)
- Inpp5d (inositol polyphosphate-5-phosphatase D)
- Prox1 (prospero homeobox 1)
- Ercc5 (excision repair cross-complementing rodent repair deficiency, complementation group 5)
- Wdpcp (WD repeat containing planar cell polarity effector)
- Fat4 (FAT atypical cadherin 4)
- Aff3 (AF4/FMR2 family, member 3)
- C3 (complement component 3)
- Fermt1 (fermitin family member 1)
- Tnip1 (TNFAIP3 interacting protein 1)
- Slc12a2 (solute carrier family 12, member 2)
- Bdnf (brain derived neurotrophic factor)
- Myc (Myc proto-oncogene, bHLH transcription factor)
- Aebp1 (AE binding protein 1)
- Gli3 (GLI-Kruppel family member GLI3)
- Pigr (polymeric immunoglobulin receptor)
- Nkx2-3 (NK2 homeobox 3)
- Pitx2 (paired-like homeodomain transcription factor 2)
- Gpc3 (glypican 3)
- Dnah11 (dynein, axonemal, heavy chain 11)
- Wnt3a (WNT family member 3A)
- Igf2bp1 (insulin-like growth factor 2 mRNA binding protein 1)
- Clspn (claspin)
- Wnt5a (WNT family member 5A)
- Tcf7l2 (transcription factor 7 like 2, T cell specific, HMG box)
- Lep (leptin)
- Cdkn1c (cyclin dependent kinase inhibitor 1C)
- Hlx (H2.0-like homeobox)
- Pkdcc (protein kinase domain containing, cytoplasmic)
- Chuk (conserved helix-loop-helix ubiquitous kinase)
- Bmp1 (bone morphogenetic protein 1)
- Cftr (CF transmembrane conductance regulator)
- Dlg1 (discs large MAGUK scaffold protein 1)
- Kcnj8 (potassium inwardly-rectifying channel, subfamily J, member 8)
- Mex3a (mex3 RNA binding family member A)
- Vipr1 (vasoactive intestinal peptide receptor 1)
- Muc2 (mucin 2)
- Jmjd6 (jumonji domain containing 6)
- Crb3 (crumbs family member 3)
- Hpse2 (heparanase 2)
- Rdh10 (retinol dehydrogenase 10 (all-trans))
